# Nhlrc4

Organism: Mus musculus
Source: miEAA, miRTarBase mature

microRNAs (3):
mmu-miR-329-3p, mmu-miR-362-3p, mmu-miR-5119
